Organism: Homo sapiens
Source: miEAA, GO Annotations indirect mature

microRNAs (141):
hsa-let-7f-2-3p, hsa-miR-1-3p, hsa-miR-10a-3p, hsa-miR-1185-1-3p, hsa-miR-1185-2-3p, hsa-miR-1226-5p, hsa-miR-1228-3p, hsa-miR-1250-3p, hsa-miR-1304-3p, hsa-miR-137-3p, hsa-miR-1468-3p, hsa-miR-149-5p, hsa-miR-153-5p, hsa-miR-155-5p, hsa-miR-1827, hsa-miR-186-5p, hsa-miR-18a-3p, hsa-miR-1914-5p, hsa-miR-192-3p, hsa-miR-192-5p, hsa-miR-193b-3p, hsa-miR-19a-3p, hsa-miR-19b-3p, hsa-miR-215-5p, hsa-miR-216b-3p,
hsa-miR-222-3p, hsa-miR-26a-1-3p, hsa-miR-26a-2-3p, hsa-miR-27a-5p, hsa-miR-30a-5p, hsa-miR-3125, hsa-miR-3126-5p, hsa-miR-3136-5p, hsa-miR-3163, hsa-miR-377-3p, hsa-miR-377-5p, hsa-miR-382-3p, hsa-miR-3914, hsa-miR-3916, hsa-miR-3929, hsa-miR-410-3p, hsa-miR-4282, hsa-miR-4307, hsa-miR-4320, hsa-miR-4438, hsa-miR-4439, hsa-miR-4468, hsa-miR-4476, hsa-miR-4478, hsa-miR-4480,
hsa-miR-4482-3p, hsa-miR-4510, hsa-miR-4513, hsa-miR-451b, hsa-miR-4533, hsa-miR-4536-3p, hsa-miR-455-3p, hsa-miR-4649-3p, hsa-miR-4659a-5p, hsa-miR-4659b-5p, hsa-miR-4675, hsa-miR-4676-5p, hsa-miR-4679, hsa-miR-4716-5p, hsa-miR-4722-5p, hsa-miR-4729, hsa-miR-4768-3p, hsa-miR-4776-3p, hsa-miR-4789-5p, hsa-miR-4793-3p, hsa-miR-4799-5p, hsa-miR-483-3p, hsa-miR-485-5p, hsa-miR-5089-5p, hsa-miR-517a-3p,
hsa-miR-517b-3p, hsa-miR-517c-3p, hsa-miR-5193, hsa-miR-5195-5p, hsa-miR-543, hsa-miR-545-3p, hsa-miR-548aj-5p, hsa-miR-548ao-5p, hsa-miR-548av-5p, hsa-miR-548aw, hsa-miR-548ax, hsa-miR-548f-5p, hsa-miR-548g-5p, hsa-miR-548k, hsa-miR-548n, hsa-miR-548x-5p, hsa-miR-5582-5p, hsa-miR-5585-5p, hsa-miR-5590-5p, hsa-miR-5690, hsa-miR-575, hsa-miR-583, hsa-miR-600, hsa-miR-6086, hsa-miR-6127,
hsa-miR-6129, hsa-miR-6130, hsa-miR-6133, hsa-miR-615-3p, hsa-miR-647, hsa-miR-6499-3p, hsa-miR-6516-5p, hsa-miR-653-3p, hsa-miR-660-3p, hsa-miR-665, hsa-miR-6731-3p, hsa-miR-6734-5p, hsa-miR-6746-5p, hsa-miR-6757-5p, hsa-miR-6760-5p, hsa-miR-6771-5p, hsa-miR-6793-3p, hsa-miR-6807-5p, hsa-miR-6808-5p, hsa-miR-6834-5p, hsa-miR-6842-3p, hsa-miR-6855-3p, hsa-miR-6857-3p, hsa-miR-6859-5p, hsa-miR-6871-5p,
hsa-miR-6875-5p, hsa-miR-6876-5p, hsa-miR-6884-5p, hsa-miR-6893-5p, hsa-miR-7-5p, hsa-miR-7151-3p, hsa-miR-7160-5p, hsa-miR-7977, hsa-miR-8054, hsa-miR-8070, hsa-miR-8485, hsa-miR-877-3p, hsa-miR-890, hsa-miR-940, hsa-miR-943, hsa-miR-98-5p

microRNA set: positive regulation of receptor localization to synapse (GO:1902685)
